# Tick paralysis

Organism: Homo sapiens
Source: Enrichr library Rare Diseases AutoRIF ARCHS4 Predictions
Set type: genes associated with a disease
Resource: https://amp.pharm.mssm.edu/geneshot/

Genes (200):
A1CF, AADAC, ABCB11, ACAA2, ACOX2, ACSL5, ACY1, ADH1C, AFM, AGT, AGXT, AGXT2, ALAS1, ALDH3A2, ALDOB, AMBP, ANG, ANGPTL3, ANXA4, AOX1, APOA2, APOA4, APOA5, APOC3, APOC4-APOC2,
APOF, APOH, ARG1, ARSL, ASGR2, ASL, BTNL3, C2, C2orf72, C4A, C4B, C4BPA, C5, C6, C8A, C8B, C8G, C9, CAPN5, CBR1, CCL15-CCL14, CDH17, CDHR2, CDHR5, CDX2,
CES2, CFB, CFH, CFHR1, CFHR2, CFHR3, CFHR4, CFHR5, CFI, CFTR, CGN, CLCA1, CLRN3, CPB2, CREB3L3, CYP11A1, CYP11B1, CYP17A1, CYP21A2, CYP2C18, CYP2C8, CYP2C9, CYP2D6, CYP2E1, CYP2J2,
CYP4F12, CYP4F2, CYP51A1, DHCR24, DPYS, DUOX2, EPCAM, EPHX2, EPS8L3, F13B, F2, F9, FABP1, FDX1, FGA, FGB, FGG, FGL1, FMO3, FMO5, G6PC1, GATM, GBA3, GJB1, GLUD1,
GLYCTK, GPA33, GPX2, GSTA1, GUCA2A, GUCY2C, HAO2, HGD, HMGCS2, HNF4A, HNRNPA3P6, HP, HPGD, HPR, HPX, HSD17B4, HSD17B6, HSD3B2, HSPD1, IDH1, ITIH1, ITIH4, KHK, KNG1, KRT20,
LGALS4, LRG1, MAT1A, MBL2, MEP1A, MOGAT2, MTARC2, MTND4P20, MTTP, MYO1A, NAT2, NR1H4, NR1I2, NR5A1, NR5A2, OAT, OLFM4, ORM1, ORM2, OTC, PAH, PCK1, PDZK1, PEPD, PLA2G12B,
PLG, PLGLB2, PLS1, POGLUT2P1, PON1, POR, PRAP1, PROC, PRR15L, PTPRH, RARRES2, RBP2, REEP6, RGN, RIDA, RNF128, RP11-400G3.5, RP4-608O15.3, SAA4, SCARB1, SDCBP2, SEC16B, SELENOP, SERPINA1, SERPINA3,
SERPINC1, SLC10A1, SLC15A1, SLC17A4, SLC23A1, SLC28A1, SLC2A2, SLC39A5, SLC51B, SMLR1, SUCLG2, SULT2A1, TCN1, TM4SF5, TMEM176A, TMEM82, TSPAN8, UGT1A3, UGT1A4, UGT2A3, UGT2B4, UGT2B7, VNN1, VTN, ZG16
